# telomere maintenance via base-excision repair

Organism: Sus scrofa
Source: Gene Ontology annotations
Aspect: biological process
Evidence codes: IEA electronic annotation

A telomere maintenance process that occurs by base-excision repair of telomeric DNA in response to DNA damage. Telomeric sequences are particularly susceptible to oxidative DNA damage, due to their G-rich nature.

Genes annotated directly (1):
- APEX1 (apurinic/apyrimidinic endodeoxyribonuclease 1): involved in, IEA

Identifier: GO:0097698
Parent terms: is a base-excision repair; is a telomere maintenance in response to DNA damage
